# heart tube

Organism: Danio rerio
Source: Alliance of Genome Resources curated wild-type expression
Aspect: zebrafish anatomy

Cavitated compound organ that will become the adult heart following looping morphogenesis and valve formation.

Genes expressed here (353):
- atf3: (Pharyngula:Prim-15, RNA in situ) PMID:32494702; (Pharyngula:Prim-15, expression assay) PMID:32494702
- sb:cb62: (Pharyngula:Prim-15, RNA in situ); (Pharyngula:Prim-25, RNA in situ)
- rrad: (Pharyngula:Prim-25, RNA in situ); (Pharyngula:Prim-15, RNA in situ)
- atp2a2a: (Pharyngula:Prim-5, RNA in situ) PMID:16314582; (Pharyngula:Prim-25, RNA in situ); 2 more
- chrm2a: (Pharyngula:Prim-25, RNA in situ); (Pharyngula:Prim-15, RNA in situ)
- fgf17: (Pharyngula:Prim-15, RNA in situ); (Pharyngula:Prim-25, RNA in situ)
- adgrg6: (Pharyngula:Prim-5, RNA in situ) PMID:24067352; (Pharyngula:Prim-25, RNA in situ); 1 more
- ptprma: (Pharyngula:Prim-25, RNA in situ); (Pharyngula:Prim-15, RNA in situ)
- pkma: (Pharyngula:Prim-25, RNA in situ); (Pharyngula:Prim-15, RNA in situ)
- bmpr2b: (Pharyngula:Prim-25, RNA in situ) PMID:18222420
- mapk8b: (Pharyngula:Prim-5, RNA in situ) PMID:32421721; (Pharyngula:Prim-15, RT-PCR) PMID:32421721
- hspb9l: (Pharyngula:Prim-25, RNA in situ) PMID:18161059; (Pharyngula:Prim-5, RNA in situ) PMID:18161059; 2 more
- actn2b: (Pharyngula:Prim-5, RNA in situ) PMID:22767232
- actc2: (Pharyngula:Prim-25, RT-PCR) PMID:29913180; (Pharyngula:Prim-25, RNA in situ) PMID:29913180
- dcc: (Pharyngula:Prim-25, RNA in situ) PMID:16028271
- hspb12: (Pharyngula:Prim-15, RNA in situ) PMID:18161059; (Pharyngula:Prim-5, RNA in situ) PMID:23850773; 3 more
- f2r: (Pharyngula:Prim-5, RNA in situ) PMID:21181945
- mdh1ab: (Pharyngula:Prim-25, RNA in situ); (Pharyngula:Prim-15, RNA in situ)
- msna: (Pharyngula:Prim-25, RNA in situ); (Pharyngula:Prim-15, RNA in situ)
- foxo6a: (Pharyngula:Prim-25, RNA in situ) PMID:28826496
- lmbr1l: (Pharyngula:Prim-25, RNA in situ); (Pharyngula:Prim-15, RNA in situ)
- irx1a: (Pharyngula:Prim-15, RNA in situ) PMID:15497138
- aldoab: (Pharyngula:Prim-25, RNA in situ); (Pharyngula:Prim-15, RNA in situ)
- adprhl1: (Pharyngula:Prim-15, RNA in situ); (Pharyngula:Prim-25, RNA in situ)
- clic4: (Pharyngula:Prim-25, RNA in situ); (Pharyngula:Prim-15, RNA in situ)
- flt3: (Pharyngula:Prim-5, RNA in situ) PMID:24591202
- cbfb: (Pharyngula:Prim-25, RNA in situ) PMID:20605922
- foxo4: (Pharyngula:Prim-25, RNA in situ) PMID:28826496
- synpo2lb: (Pharyngula:Prim-25, RNA in situ); (Pharyngula:Prim-5, RNA in situ) PMID:20215401; 1 more
- myh6: (Pharyngula:Prim-15, RNA in situ) PMID:17374715; (Pharyngula:Prim-15, RNA in situ) PMID:17950269; 12 more
- apobec2a: (Pharyngula:Prim-15, RNA in situ); (Pharyngula:Prim-25, RNA in situ)
- smyd4: (Pharyngula:Prim-5, RNA in situ) PMID:30110327
- tamm41: (Pharyngula:Prim-25, RNA in situ) PMID:30824836
- atp1a1a.4: (Pharyngula:Prim-25, RNA in situ); (Pharyngula:Prim-15, RNA in situ)
- fxyd3: (Pharyngula:Prim-15, RNA in situ); (Pharyngula:Prim-25, RNA in situ)
- smad6b: (Pharyngula:Prim-25, RNA in situ); (Pharyngula:Prim-15, RNA in situ)
- desma: (Pharyngula:Prim-5, RNA in situ) PMID:25866181; (Pharyngula:Prim-25, RNA in situ); 2 more
- tgfb3 (transforming growth factor, beta 3): (Pharyngula:Prim-25, RNA in situ); (Pharyngula:Prim-15, RNA in situ)
- mir499a: (Pharyngula:Prim-5, RNA in situ) PMID:27262998
- nppb: (Pharyngula:Prim-5, RNA in situ) PMID:24353062
- fhl2a: (Pharyngula:Prim-15, RNA in situ); (Pharyngula:Prim-25, RNA in situ)
- gipc2: (Pharyngula:Prim-25, RNA in situ); (Pharyngula:Prim-15, RNA in situ)
- tpma (alpha-tropomyosin): (Pharyngula:Prim-5, RNA in situ) PMID:9053309
- emilin2b (elastin microfibril interfacer 2b): (Pharyngula:Prim-15, RNA in situ) PMID:18095348
- rcan1a: (Pharyngula:Prim-15, RNA in situ); (Pharyngula:Prim-25, RNA in situ)
- tpm2: (Pharyngula:Prim-25, RNA in situ); (Pharyngula:Prim-15, RNA in situ)
- tnnc2.2 (troponin C2, fast skeletal type, tandem duplicate 2): (Pharyngula:Prim-5, RNA in situ) PMID:22750409
- vcana (versican a): (Pharyngula:Prim-5, RNA in situ) PMID:30444277
- spry4: (Pharyngula:Prim-25, RNA in situ) PMID:19395641; (Pharyngula:Prim-5, RNA in situ) PMID:19395641
- adarb1a: (Pharyngula:Prim-25, RNA in situ) PMID:24818983
- smad9: (Pharyngula:Prim-25, RNA in situ); (Pharyngula:Prim-15, RNA in situ)
- wnt11: (Pharyngula:Prim-5, RNA in situ) PMID:35906287; (Pharyngula:Prim-5, RNA in situ) PMID:23533583
- gapdh: (Pharyngula:Prim-25, RNA in situ); (Pharyngula:Prim-15, RNA in situ)
- ftr82: (Pharyngula:Prim-15, RNA in situ); (Pharyngula:Prim-25, RNA in situ)
- slc8a1a: (Pharyngula:Prim-15, RNA in situ) PMID:16314582; (Pharyngula:Prim-25, RNA in situ) PMID:32648190; 2 more
- klf2a: (Pharyngula:Prim-25, RNA in situ) PMID:19924233
- epb41b: (Pharyngula:Prim-25, RNA in situ) PMID:20887560
- nav3: (Pharyngula:Prim-5, RNA in situ) PMID:35039994
- mtm1: (Pharyngula:Prim-5, RT-PCR) PMID:23818870; (Pharyngula:Prim-5, RNA in situ) PMID:23818870
- alcama: (Pharyngula:Prim-25, RNA in situ) PMID:19107846; (Pharyngula:Prim-25, RNA in situ); 1 more
- eif3hb: (Pharyngula:Prim-5, RNA in situ) PMID:20503360; (Pharyngula:Prim-15, RNA in situ) PMID:20503360
- cd9a: (Pharyngula:Prim-25, RNA in situ); (Pharyngula:Prim-15, RNA in situ)
- synpo2la: (Pharyngula:Prim-25, RNA in situ) PMID:20215401
- popdc2: (Pharyngula:Prim-5, RNA in situ) PMID:22290329
- alpl: (Pharyngula:Prim-15, RNA in situ) PMID:32770041
- srpk3: (Pharyngula:Prim-5, RNA in situ) PMID:39073169
- ptprt: (Pharyngula:Prim-5, RT-PCR) PMID:36574072
- sgca: (Pharyngula:Prim-25, RNA in situ); (Pharyngula:Prim-15, RNA in situ)
- gpia: (Pharyngula:Prim-25, RNA in situ); (Pharyngula:Prim-15, RNA in situ)
- cux1b: (Pharyngula:Prim-25, RNA in situ); (Pharyngula:Prim-15, RNA in situ)
- pgam2: (Pharyngula:Prim-25, RNA in situ); (Pharyngula:Prim-15, RNA in situ)
- atp5mc3b (ATP synthase membrane subunit c locus 3b): (Pharyngula:Prim-25, RNA in situ); (Pharyngula:Prim-15, RNA in situ)
- col4a4 (collagen, type IV, alpha 4): (Pharyngula:Prim-25, RT-PCR) PMID:37002899
- lhx9: (Pharyngula:Prim-25, RNA in situ) PMID:33579692
- ryr2b: (Pharyngula:Prim-5, RNA in situ) PMID:22168922
- tmem88a: (Pharyngula:Prim-5, RNA in situ) PMID:23924634; (Pharyngula:Prim-25, RNA in situ); 1 more
- esrp2: (Pharyngula:Prim-25, RNA in situ) PMID:29180615
- hspb8: (Pharyngula:Prim-25, RNA in situ) PMID:18161059; (Pharyngula:Prim-5, RNA in situ) PMID:18161059; 2 more
- ugdh: (Pharyngula:Prim-25, RNA in situ) PMID:11533493
- diabloa: (Pharyngula:Prim-15, RNA in situ); (Pharyngula:Prim-25, RNA in situ)
- tbx3a: (Pharyngula:Prim-15, RNA in situ) PMID:17460765; (Pharyngula:Prim-5, RNA in situ) PMID:31488564
- nr6a1b: (Pharyngula:Prim-25, RNA in situ); (Pharyngula:Prim-15, RNA in situ)
- anxa11a: (Pharyngula:Prim-15, RNA in situ); (Pharyngula:Prim-25, RNA in situ)
- bmp2b: (Pharyngula:Prim-5, RT-PCR) PMID:17367767; (Pharyngula:Prim-25, RT-PCR) PMID:17367767; 2 more
- ogg1: (Pharyngula:Prim-5, RNA in situ) PMID:23892003; (Pharyngula:Prim-25, RNA in situ) PMID:23892003
- mlip: (Pharyngula:Prim-15, RNA in situ); (Pharyngula:Prim-25, RNA in situ)
- homer1b: (Pharyngula:Prim-25, RNA in situ); (Pharyngula:Prim-15, RNA in situ)
- tcf21: (Pharyngula:Prim-25, RNA in situ) PMID:18206866
- rbfox1l: (Pharyngula:Prim-15, RNA in situ) PMID:12574126; (Pharyngula:Prim-5, RNA in situ) PMID:21925157; 1 more
- rab18b: (Pharyngula:Prim-5, RNA in situ) PMID:21473985
- hspb1: (Pharyngula:Prim-25, RNA in situ) PMID:18161059; (Pharyngula:Prim-25, RNA in situ); 4 more
- acta1b: (Pharyngula:Prim-25, RT-PCR) PMID:29913180; (Pharyngula:Prim-25, RNA in situ) PMID:29913180; 3 more
- dlst: (Pharyngula:Prim-25, RNA in situ); (Pharyngula:Prim-15, RNA in situ)
- bmpr2a: (Pharyngula:Prim-25, RNA in situ) PMID:18222420
- camk2b2: (Pharyngula:Prim-25, RNA in situ) PMID:19345202
- kctd10: (Pharyngula:Prim-15, RNA in situ) PMID:24430697
- tbx5a: (Pharyngula:Prim-5, RNA in situ) PMID:19925885; (Pharyngula:Prim-5, RNA in situ) PMID:19895804; 7 more
- mef2cb: (Pharyngula:Prim-15, RNA in situ) PMID:28106108; (Pharyngula:Prim-15, RNA in situ) PMID:21466801; 4 more
- ppargc1a: (Pharyngula:Prim-25, RNA in situ); (Pharyngula:Prim-15, RNA in situ)
- scn12aa: (Pharyngula:Prim-5, RNA in situ) PMID:16615064
- tafazzin: (Pharyngula:Prim-15, RNA in situ) PMID:16794186
- qki2: (Pharyngula:Prim-5, RNA in situ) PMID:26727370
- cmlc1: (Pharyngula:Prim-5, RNA in situ) PMID:25605329; (Pharyngula:Prim-5, RNA in situ) PMID:24316148; 5 more
- sulf1 (sulfatase 1): (Pharyngula:Prim-5, RNA in situ) PMID:23959107
- tln1: (Pharyngula:Prim-5, RNA in situ) PMID:26310270; (Pharyngula:Prim-25, RNA in situ) PMID:26310270
- im:7152121: (Pharyngula:Prim-15, RNA in situ); (Pharyngula:Prim-25, RNA in situ)
- taf5: (Pharyngula:Prim-5, RNA in situ) PMID:37746814
- slc16a3b (solute carrier family 16 member 3b): (Pharyngula:Prim-25, RNA in situ); (Pharyngula:Prim-15, RNA in situ)
- mcu: (Pharyngula:Prim-25, RNA in situ) PMID:25588501
- itga3b: (Pharyngula:Prim-5, immunohistochemistry) PMID:35121232; (Pharyngula:Prim-25, immunohistochemistry) PMID:35121232
- mir30e-2: (Pharyngula:Prim-5, RNA in situ) PMID:23755189
- nppa: (Pharyngula:Prim-5, RNA in situ) PMID:29636379; (Pharyngula:Prim-5, RNA in situ) PMID:19607825; 10 more
- ubiad1: (Pharyngula:Prim-25, RNA in situ) PMID:23533172
- akip1: (Pharyngula:Prim-25, RNA in situ); (Pharyngula:Prim-15, RNA in situ)
- ehbp1l1a: (Pharyngula:Prim-25, RNA in situ); (Pharyngula:Prim-15, RNA in situ)
- eppk1 (epiplakin 1): (Pharyngula:Prim-15, RNA in situ); (Pharyngula:Prim-25, RNA in situ)
- hk1: (Pharyngula:Prim-15, RNA in situ); (Pharyngula:Prim-25, RNA in situ)
- tnni1b (troponin I type 1b (skeletal, slow)): (Pharyngula:Prim-25, RNA in situ); (Pharyngula:Prim-15, RNA in situ)
- ccdc80: (Pharyngula:Prim-15, RNA in situ); (Pharyngula:Prim-25, RNA in situ)
- cdh5: (Pharyngula:Prim-5, RNA in situ) PMID:22750409
- gja3: (Pharyngula:Prim-25, RNA in situ) PMID:20675583
- prickle1a: (Pharyngula:Prim-15, RNA in situ); (Pharyngula:Prim-25, RNA in situ)
- xirp2a: (Pharyngula:Prim-15, RNA in situ); (Pharyngula:Prim-25, RNA in situ)
- blm: (Pharyngula:Prim-25, RNA in situ) PMID:17483412; (Pharyngula:Prim-15, RNA in situ) PMID:17483412; 7 more
- foxn4: (Pharyngula:Prim-5, RNA in situ) PMID:18347092
- xirp1: (Pharyngula:Prim-25, RNA in situ) PMID:18765789; (Pharyngula:Prim-25, RNA in situ); 3 more
- lft2: (Pharyngula:Prim-15, RNA in situ) PMID:18267096; (Pharyngula:Prim-5, RNA in situ) PMID:18784369; 2 more
- im:6894471: (Pharyngula:Prim-15, RNA in situ); (Pharyngula:Prim-25, RNA in situ)
- cxxc5a: (Pharyngula:Prim-5, RNA in situ) PMID:27077543
- hsd11b2: (Pharyngula:Prim-15, RNA in situ); (Pharyngula:Prim-25, RNA in situ)
- shox: (Pharyngula:Prim-5, RNA in situ) PMID:21731768
- asb2b: (Pharyngula:Prim-5, RNA in situ) PMID:28211472
- gsdmeb: (Pharyngula:Prim-25, RNA in situ); (Pharyngula:Prim-15, RNA in situ)
- bambib: (Pharyngula:Prim-5, RNA in situ) PMID:35906287
- plp2b: (Pharyngula:Prim-25, RNA in situ); (Pharyngula:Prim-15, RNA in situ)
- foxo1a: (Pharyngula:Prim-25, RNA in situ) PMID:28826496
- vdac2: (Pharyngula:Prim-25, RNA in situ) PMID:25588501
- st3gal4: (Pharyngula:Prim-25, RNA in situ) PMID:25534026
- mical2b (microtubule associated monooxygenase, calponin and LIM domain containing 2b): (Pharyngula:Prim-25, RNA in situ); (Pharyngula:Prim-15, RNA in situ); 1 more
- esama: (Pharyngula:Prim-15, RNA in situ); (Pharyngula:Prim-25, RNA in situ)
- rlbp1b: (Pharyngula:Prim-25, RNA in situ); (Pharyngula:Prim-15, RNA in situ)
- mob4: (Pharyngula:Prim-25, RNA in situ) PMID:36915897
- iqgap2: (Pharyngula:Prim-5, RT-PCR) PMID:36574072; (Pharyngula:Prim-5, RNA in situ) PMID:26286209
- atoh8: (Pharyngula:Prim-15, RNA in situ) PMID:23836893
- tfeb: (Pharyngula:Prim-25, RNA in situ) PMID:21932325; (Pharyngula:Prim-5, RNA in situ) PMID:21932325
- csrp3: (Pharyngula:Prim-5, RNA in situ) PMID:30826063
- pik3c2a: (Pharyngula:Prim-15, RNA in situ); (Pharyngula:Prim-25, RNA in situ)
- sema3fb: (Pharyngula:Prim-5, RNA in situ) PMID:35986301
- icam3: (Pharyngula:Prim-15, RNA in situ) PMID:29777134; (Pharyngula:Prim-5, RNA in situ) PMID:29777134
- setd7: (Pharyngula:Prim-25, RNA in situ) PMID:25997738
- fhl1b: (Pharyngula:Prim-15, RNA in situ) PMID:26845333; (Pharyngula:Prim-5, RNA in situ) PMID:26845333
- gja1b: (Pharyngula:Prim-25, RNA in situ) PMID:20020200
- hspa12b: (Pharyngula:Prim-25, RNA in situ) PMID:16968741
- ldb3b: (Pharyngula:Prim-15, RNA in situ); (Pharyngula:Prim-25, RNA in situ)
- bdnf: (Pharyngula:Prim-5, RNA in situ) PMID:24588510
- rbm24b: (Pharyngula:Prim-5, RNA in situ) PMID:22011202
- fbln2: (Pharyngula:Prim-25, RNA in situ); (Pharyngula:Prim-15, RNA in situ)
- got2b: (Pharyngula:Prim-25, RNA in situ); (Pharyngula:Prim-15, RNA in situ)
- add3a: (Pharyngula:Prim-25, RNA in situ) PMID:20460367
- neurl1b: (Pharyngula:Prim-25, RNA in situ); (Pharyngula:Prim-15, RNA in situ)
- desmb: (Pharyngula:Prim-15, RNA in situ) PMID:33820917
- col4a5: (Pharyngula:Prim-25, RT-PCR) PMID:37002899
- lama4: (Pharyngula:Prim-25, RNA in situ); (Pharyngula:Prim-15, RNA in situ)
- znf385b: (Pharyngula:Prim-25, RNA in situ); (Pharyngula:Prim-15, RNA in situ)
- tbck: (Pharyngula:Prim-5, RT-PCR) PMID:36574072
- tbx2b: (Pharyngula:Prim-25, RNA in situ) PMID:22247485; (Pharyngula:Prim-25, RNA in situ) PMID:21448936; 3 more
- smad6a: (Pharyngula:Prim-5, RNA in situ) PMID:22247485
- itga9: (Pharyngula:Prim-15, RNA in situ); (Pharyngula:Prim-25, RNA in situ)
- tmem165: (Pharyngula:Prim-5, RNA in situ) PMID:25609749
- jak2a: (Pharyngula:Prim-25, RNA in situ) PMID:10515866
- lrrc8ab: (Pharyngula:Prim-5, RNA in situ) PMID:31941702
- ostn: (Pharyngula:Prim-25, RNA in situ) PMID:27993976
- mustn1b: (Pharyngula:Prim-5, RNA in situ) PMID:27565701
- foxh1: (Pharyngula:Prim-5, RNA in situ) PMID:23892003
- trim63a: (Pharyngula:Prim-25, RNA in situ); (Pharyngula:Prim-15, RNA in situ)
- bmp16: (Pharyngula:Prim-5, RNA in situ) PMID:19951429; (Pharyngula:Prim-5, RNA in situ) PMID:35906287; 1 more
- gnb5b: (Pharyngula:Prim-25, RNA in situ); (Pharyngula:Prim-15, RNA in situ)
- mical2a: (Pharyngula:Prim-5, RNA in situ) PMID:21035094
- meis2b: (Pharyngula:Prim-15, RNA in situ); (Pharyngula:Prim-25, RNA in situ)
- mlf1: (Pharyngula:Prim-15, RNA in situ); (Pharyngula:Prim-25, RNA in situ)
- txlnba: (Pharyngula:Prim-15, RNA in situ); (Pharyngula:Prim-25, RNA in situ)
- wtip: (Pharyngula:Prim-15, RNA in situ) PMID:23213452; (Pharyngula:Prim-5, RNA in situ) PMID:23213452
- gata4: (Pharyngula:Prim-15, RNA in situ) PMID:23836893
- clec19a: (Pharyngula:Prim-25, RNA in situ); (Pharyngula:Prim-15, RNA in situ)
- itgb1b: (Pharyngula:Prim-5, RNA in situ) PMID:26310270; (Pharyngula:Prim-25, RNA in situ) PMID:26310270
- tbx18: (Pharyngula:Prim-25, RNA in situ) PMID:12175500
- col4a6: (Pharyngula:Prim-25, RNA in situ) PMID:37002899; (Pharyngula:Prim-25, RT-PCR) PMID:37002899
- arhgef1: (Pharyngula:Prim-25, RNA in situ); (Pharyngula:Prim-15, RNA in situ)
- yap1: (Pharyngula:Prim-5, RNA in situ) PMID:42207799
- zgc:113625: (Pharyngula:Prim-15, RNA in situ); (Pharyngula:Prim-25, RNA in situ)
- dnm2a: (Pharyngula:Prim-5, RNA in situ) PMID:23410488
- jph2: (Pharyngula:Prim-25, RNA in situ); (Pharyngula:Prim-15, RNA in situ)
- recql5: (Hatching:Pec-fin, RNA in situ) PMID:17483412; (Pharyngula:Prim-25, RNA in situ) PMID:17483412; 7 more
- micu1: (Pharyngula:Prim-25, RNA in situ) PMID:25588501
- cd34: (Pharyngula:Prim-15, RNA in situ); (Pharyngula:Prim-25, RNA in situ)
- rab18a: (Pharyngula:Prim-5, RNA in situ) PMID:21473985
- smtnl2: (Pharyngula:Prim-25, RNA in situ); (Pharyngula:Prim-15, RNA in situ)
- gata5: (Pharyngula:Prim-15, RNA in situ); (Pharyngula:Prim-5, RNA in situ) PMID:10375499; 2 more
- id2b: (Pharyngula:Prim-25, RNA in situ); (Pharyngula:Prim-15, RNA in situ)
- ldlrap1a: (Pharyngula:Prim-25, RNA in situ); (Pharyngula:Prim-15, RNA in situ)
- ldha: (Pharyngula:Prim-25, RNA in situ); (Pharyngula:Prim-15, RNA in situ)
- acta1a: (Pharyngula:Prim-25, RNA in situ); (Pharyngula:Prim-15, RNA in situ)
- mef2aa: (Pharyngula:Prim-25, RNA in situ); (Pharyngula:High-pec, RT-PCR) PMID:17367767; 4 more
- trdn: (Pharyngula:Prim-25, RNA in situ); (Pharyngula:Prim-15, RNA in situ)
- ddx24: (Pharyngula:Prim-25, RNA in situ) PMID:40339127
- metap2b: (Pharyngula:Prim-15, RNA in situ) PMID:21937698
- pdlim7: (Pharyngula:Prim-5, RNA in situ) PMID:19895804
- srlb: (Pharyngula:Prim-15, RNA in situ); (Pharyngula:Prim-25, RNA in situ)
- fgfbp1a: (Pharyngula:Prim-5, RNA in situ) PMID:20396962
- ttn.2 (titin, tandem duplicate 2): (Pharyngula:Prim-15, RNA in situ); (Pharyngula:Prim-5, RNA in situ) PMID:23494967; 2 more
- foxo3b: (Pharyngula:Prim-25, RNA in situ) PMID:28826496
- tnnc1a: (Pharyngula:Prim-5, RNA in situ) PMID:19609041; (Pharyngula:Prim-15, RNA in situ) PMID:20925115
- angpt1: (Pharyngula:Prim-5, RNA in situ) PMID:20156556
- tbx20: (Pharyngula:Prim-25, RNA in situ); (Pharyngula:Prim-5, RNA in situ) PMID:22247485; 4 more
- acsl1b: (Pharyngula:Prim-25, RNA in situ); (Pharyngula:Prim-15, RNA in situ)
- bmp10: (Pharyngula:Prim-5, RNA in situ) PMID:23863480
- acta2: (Pharyngula:Prim-25, RNA in situ); (Pharyngula:Prim-15, RNA in situ)
- fmnl2b: (Pharyngula:Prim-5, RNA in situ) PMID:23072729
- plekha7a: (Pharyngula:Prim-5, RNA in situ) PMID:21628396
- mapk8a: (Pharyngula:Prim-5, RNA in situ) PMID:32421721; (Pharyngula:Prim-15, RT-PCR) PMID:32421721
- has2: (Pharyngula:Prim-15, RNA in situ) PMID:24430697
- casq2: (Pharyngula:Prim-15, RNA in situ); (Pharyngula:Prim-25, RNA in situ)
- itpr3 (inositol 1,4,5-trisphosphate receptor, type 3): (Pharyngula:High-pec, RNA in situ) PMID:19320994; (Hatching:Pec-fin, RNA in situ) PMID:19320994; 5 more
- atp5mc1 (ATP synthase membrane subunit c locus 1): (Pharyngula:Prim-15, RNA in situ); (Pharyngula:Prim-25, RNA in situ)
- mef2ca: (Pharyngula:Prim-5, RNA in situ) PMID:24844180; (Pharyngula:Prim-5, RNA in situ) PMID:22750409
- mapk9: (Pharyngula:Prim-5, RT-PCR) PMID:32421721
- txnipa: (Pharyngula:Prim-25, RNA in situ); (Pharyngula:Prim-15, RNA in situ)
- vcam1b: (Pharyngula:Prim-25, RNA in situ); (Pharyngula:Prim-15, RNA in situ)
- smyhc1: (Pharyngula:Prim-25, RNA in situ); (Pharyngula:Prim-15, RNA in situ)
- spns2: (Pharyngula:Prim-5, RNA in situ) PMID:19062281
- tie1: (Pharyngula:Prim-25, RNA in situ); (Pharyngula:Prim-15, RNA in situ)
- lrrc10: (Pharyngula:Prim-5, RNA in situ) PMID:17601532
- trim63b: (Pharyngula:Prim-25, RNA in situ); (Pharyngula:Prim-15, RNA in situ)
- tnnt2a: (Pharyngula:Prim-25, RNA in situ); (Pharyngula:Prim-5, RNA in situ) PMID:12761854; 2 more
- klhl41b: (Pharyngula:Prim-5, RNA in situ) PMID:24268659
- bcam: (Pharyngula:Prim-25, RNA in situ); (Pharyngula:Prim-15, RNA in situ)
- myca: (Pharyngula:Prim-25, RNA in situ) PMID:22228094
- zbtb7b: (Pharyngula:Prim-25, immunohistochemistry) PMID:33994355
- calcrla: (Pharyngula:Prim-5, RNA in situ) PMID:18326814
- anxa11b: (Pharyngula:Prim-25, RNA in situ); (Pharyngula:Prim-15, RNA in situ)
- pdha1a: (Pharyngula:Prim-15, RNA in situ); (Pharyngula:Prim-25, RNA in situ)
- tbx2a: (Pharyngula:Prim-25, RNA in situ) PMID:21448936; (Pharyngula:Prim-5, RNA in situ) PMID:31488564; 1 more
- rbpms2b: (Pharyngula:Prim-15, RNA in situ); (Pharyngula:Prim-5, RNA in situ) PMID:36367103; 2 more
- ldb3a: (Pharyngula:Prim-25, RNA in situ) PMID:16982050; (Pharyngula:Prim-15, RNA in situ) PMID:17937393
- ppp2r3a: (Pharyngula:Prim-5, RNA in situ) PMID:30481179
- atp1a1a.1: (Pharyngula:Prim-25, RNA in situ); (Pharyngula:Prim-15, RNA in situ)
- tbx5b (T-box transcription factor 5b): (Pharyngula:Prim-25, RNA in situ) PMID:23441045; (Pharyngula:Prim-5, RNA in situ) PMID:19925885
- ctsk: (Pharyngula:Prim-25, RNA in situ); (Pharyngula:Prim-15, RNA in situ)
- svila: (Pharyngula:Prim-25, RNA in situ); (Pharyngula:Prim-15, RNA in situ)
- st8sia6: (Pharyngula:Prim-5, RNA in situ) PMID:30709055
- atp1b1a: (Pharyngula:Prim-15, RNA in situ); (Pharyngula:Prim-25, RNA in situ)
- lrrc8aa: (Pharyngula:Prim-5, RNA in situ) PMID:31941702
- slc2a8: (Pharyngula:Prim-25, RNA in situ); (Pharyngula:Prim-15, RNA in situ)
- st3gal2: (Pharyngula:Prim-5, RNA in situ) PMID:25534026
- mybpc1: (Pharyngula:Prim-5, RNA in situ) PMID:22750409
- foxp1b: (Pharyngula:Prim-25, RNA in situ) PMID:17876603
- mmd: (Pharyngula:Prim-5, RNA in situ) PMID:22814753
- efna1b: (Pharyngula:Prim-15, RNA in situ); (Pharyngula:Prim-25, RNA in situ)
- tead3a: (Pharyngula:Prim-25, RNA in situ); (Pharyngula:Prim-15, RNA in situ)
- tpm4a: (Pharyngula:Prim-25, RNA in situ); (Pharyngula:Prim-15, RNA in situ) PMID:19284996; 2 more
- myh7: (Pharyngula:Prim-15, RNA in situ) PMID:21466801; (Pharyngula:Prim-15, RNA in situ) PMID:24813897; 11 more
- gata6: (Pharyngula:Prim-5, RNA in situ) PMID:28098794; (Pharyngula:Prim-25, RNA in situ); 2 more
- pdlim3b (PDZ and LIM domain 3b): (Pharyngula:Prim-15, RNA in situ) PMID:17045553
- dpf3: (Pharyngula:Prim-25, RNA in situ) PMID:18765789
- actc1b: (Pharyngula:Prim-5, RNA in situ) PMID:29420541
- sap30l: (Pharyngula:Prim-25, RNA in situ) PMID:22821512
- stat1b: (Pharyngula:Prim-15, RNA in situ) PMID:21914475
- sb:eu783: (Pharyngula:Prim-25, RNA in situ); (Pharyngula:Prim-15, RNA in situ)
- zgc:92429: (Pharyngula:Prim-15, RNA in situ); (Pharyngula:Prim-25, RNA in situ)
- wnt9b: (Pharyngula:Prim-5, RNA in situ) PMID:18694329
- gsna: (Pharyngula:Prim-15, RNA in situ); (Pharyngula:Prim-25, RNA in situ)
- epb41l3b: (Pharyngula:Prim-15, RNA in situ); (Pharyngula:Prim-25, RNA in situ)
- eno3: (Pharyngula:Prim-15, RNA in situ); (Pharyngula:Prim-25, RNA in situ)
- tnni4a: (Pharyngula:Prim-25, RNA in situ); (Pharyngula:Prim-15, RNA in situ)
- actc1a: (Pharyngula:Prim-5, RNA in situ) PMID:29420541; (Pharyngula:Prim-5, RNA in situ) PMID:22751927
- ddx39ab: (Pharyngula:Prim-5, RNA in situ) PMID:29636379
- st3gal8: (Pharyngula:Prim-15, RNA in situ); (Pharyngula:Prim-25, RNA in situ)
- tdgf1: (Pharyngula:Prim-25, RNA in situ); (Pharyngula:Prim-15, RNA in situ)
- me2: (Pharyngula:Prim-25, RNA in situ); (Pharyngula:Prim-15, RNA in situ)
- lrrfip1a (leucine rich repeat (in FLII) interacting protein 1a): (Pharyngula:Prim-25, RNA in situ); (Pharyngula:Prim-15, RNA in situ)
- bag2: (Pharyngula:Prim-15, RNA in situ); (Pharyngula:Prim-25, RNA in situ)
- pth2 (parathyroid hormone 2): (Pharyngula:Prim-25, RNA in situ) PMID:21880859
- nkx2-5: (Pharyngula:Prim-25, RNA in situ); (Pharyngula:Prim-25, RNA in situ) PMID:28109039; 37 more
- cdh2: (Pharyngula:Prim-25, RNA in situ) PMID:16719917
- ryk: (Pharyngula:Prim-15, RNA in situ) PMID:20660632
- msrb3: (Pharyngula:Prim-25, RNA in situ); (Pharyngula:Prim-15, RNA in situ)
- popdc1 (popeye domain cAMP effector 1): (Pharyngula:Prim-15, RNA in situ) PMID:26642364; (Pharyngula:Prim-15, RNA in situ); 2 more
- coxfa4b: (Pharyngula:Prim-25, RNA in situ); (Pharyngula:Prim-15, RNA in situ)
- strbp: (Pharyngula:Prim-25, RNA in situ); (Pharyngula:Prim-15, RNA in situ)
- col4a2 (collagen, type IV, alpha 2): (Pharyngula:Prim-25, RT-PCR) PMID:37002899
- myh7l: (Pharyngula:Prim-25, RNA in situ); (Pharyngula:Prim-15, RNA in situ)
- jun: (Pharyngula:Prim-15, RNA in situ); (Pharyngula:Prim-25, RNA in situ)
- bmp4: (Pharyngula:Prim-5, RNA in situ) PMID:30444277; (Pharyngula:Prim-5, RNA in situ) PMID:26797277; 10 more
- ttn.1: (Pharyngula:Prim-15, RNA in situ); (Pharyngula:Prim-15, RNA in situ) PMID:17170364; 1 more
- clic2: (Pharyngula:Prim-25, RNA in situ); (Pharyngula:Prim-15, RNA in situ)
- zfpm1: (Pharyngula:Prim-5, RNA in situ) PMID:30611731; (Pharyngula:Prim-25, RNA in situ) PMID:30611731; 1 more
- pcnt: (Pharyngula:Prim-15, RNA in situ); (Pharyngula:Prim-25, RNA in situ)
- mios: (Pharyngula:Prim-5, RNA in situ) PMID:33423678
- ptpn22: (Pharyngula:Prim-5, RT-PCR) PMID:36574072
- foxp2: (Pharyngula:Prim-25, RNA in situ) PMID:16028276
- dre-mir-143-1: (Pharyngula:Prim-25, RNA in situ) PMID:20460367
- col4a1: (Pharyngula:Prim-25, RT-PCR) PMID:37002899
- asb5b: (Pharyngula:Prim-15, RNA in situ); (Pharyngula:Prim-25, RNA in situ)
- mylk3: (Pharyngula:Prim-5, RNA in situ) PMID:17885681; (Pharyngula:Prim-5, RNA in situ) PMID:23438903
- ece1: (Pharyngula:Prim-25, RNA in situ) PMID:28109039
- ckma: (Pharyngula:Prim-25, RNA in situ); (Pharyngula:Prim-15, RNA in situ)
- hand2: (Pharyngula:Prim-5, RNA in situ) PMID:10906469; (Pharyngula:Prim-5, RNA in situ) PMID:24915580; 12 more
- dub: (Pharyngula:Prim-5, RNA in situ) PMID:17013396
- si:dkey-204f11.66p: (Pharyngula:Prim-15, RNA in situ); (Pharyngula:Prim-25, RNA in situ)
- adam12b: (Pharyngula:Prim-5, RNA in situ) PMID:27185351
- hcn4: (Pharyngula:Prim-5, RNA in situ) PMID:28803248
- crip2: (Pharyngula:Prim-15, RNA in situ); (Pharyngula:Prim-25, RNA in situ); 2 more
- nexn: (Pharyngula:Prim-15, RNA in situ); (Pharyngula:Prim-5, RNA in situ) PMID:19881492; 1 more
- ltbp3: (Pharyngula:Prim-5, RNA in situ) PMID:30355727; (Pharyngula:Prim-5, RNA in situ) PMID:26770887; 2 more
- heg1: (Pharyngula:Prim-25, RNA in situ); (Pharyngula:Prim-15, RNA in situ)
- qkia: (Pharyngula:Prim-15, RNA in situ); (Pharyngula:Prim-25, RNA in situ)
- foxo6b: (Pharyngula:Prim-25, RNA in situ) PMID:28826496
- im:7140810: (Pharyngula:Prim-25, RNA in situ); (Pharyngula:Prim-15, RNA in situ)
- podxl: (Pharyngula:Prim-25, RNA in situ); (Pharyngula:Prim-15, RNA in situ)
- igf2b: (Pharyngula:Prim-25, RNA in situ) PMID:19757379
- rbm24a: (Segmentation:26+ somites, RNA in situ) PMID:39323318; (Pharyngula:Prim-15, RNA in situ) PMID:39323318; 2 more
- tfam: (Pharyngula:Prim-5, RNA in situ) PMID:22465854
- bhlhe40: (Pharyngula:Prim-15, RNA in situ) PMID:16678499; (Pharyngula:Prim-25, RNA in situ) PMID:16678499; 1 more
- lmo4la (LIM domain only 4-like a): (Pharyngula:Prim-25, RNA in situ) PMID:14516683
- myl7: (Pharyngula:Prim-5, RNA in situ) PMID:38832028; (Pharyngula:Prim-5, RNA in situ) PMID:22750409; 113 more
- cd151: (Pharyngula:Prim-25, RNA in situ); (Pharyngula:Prim-15, RNA in situ)
- tgfbr2b: (Pharyngula:Prim-15, RNA in situ); (Pharyngula:Prim-25, RNA in situ)
- tbx1 (T-box transcription factor 1): (Pharyngula:Prim-5, RNA in situ) PMID:23533583
- hadhaa: (Pharyngula:Prim-15, RNA in situ); (Pharyngula:Prim-25, RNA in situ)
- lmod2b: (Pharyngula:Prim-5, RNA in situ) PMID:42428299
- wt1a: (Pharyngula:Prim-25, RNA in situ) PMID:18206866
- rhoua: (Pharyngula:Prim-15, RNA in situ); (Pharyngula:Prim-25, RNA in situ) PMID:24607366; 1 more
- gpr22a: (Pharyngula:Prim-25, RNA in situ); (Pharyngula:Prim-15, RNA in situ)
- tmsb4x: (Pharyngula:Prim-25, RNA in situ) PMID:24732964; (Pharyngula:Prim-15, RNA in situ) PMID:24732964; 1 more
- ndrg4: (Pharyngula:Prim-15, RNA in situ) PMID:18407257; (Pharyngula:Prim-5, RNA in situ) PMID:34665878; 1 more
- aco2: (Pharyngula:Prim-25, RNA in situ); (Pharyngula:Prim-15, RNA in situ)
- fhl1a: (Pharyngula:Prim-25, RNA in situ); (Pharyngula:Prim-5, RNA in situ) PMID:23438903; 1 more
- rbpms2a: (Pharyngula:Prim-25, RNA in situ); (Pharyngula:Prim-5, RNA in situ) PMID:29975683; 2 more
- notch1b: (Pharyngula:Prim-25, RNA in situ) PMID:19035355; (Pharyngula:Prim-25, RNA in situ) PMID:19924233; 2 more
- im:7151449 (im:7151449): (Pharyngula:Prim-25, RNA in situ); (Pharyngula:Prim-15, RNA in situ)
- krt18a.1: (Pharyngula:Prim-15, RNA in situ); (Pharyngula:Prim-25, RNA in situ)
- hspb7: (Pharyngula:Prim-25, RNA in situ); (Pharyngula:Prim-25, RNA in situ) PMID:18161059; 5 more
- actn4: (Pharyngula:Prim-5, RNA in situ) PMID:22253474
- maml3: (Pharyngula:Prim-5, RT-PCR) PMID:36574072
- ppp1r13ba: (Pharyngula:Prim-25, RNA in situ); (Pharyngula:Prim-15, RNA in situ)
- mybpc3: (Pharyngula:Prim-15, RNA in situ); (Pharyngula:Prim-25, RNA in situ); 1 more
- smpx: (Pharyngula:Prim-25, RNA in situ) PMID:32197943; (Pharyngula:Prim-5, RNA in situ) PMID:32197943
- foxo3a: (Pharyngula:Prim-5, RNA in situ) PMID:28826496
- cacnb4a: (Pharyngula:Prim-5, RNA in situ) PMID:19035348
- aqp8a.1: (Pharyngula:Prim-25, RNA in situ) PMID:15802528
- anxa6: (Pharyngula:Prim-15, RNA in situ); (Pharyngula:Prim-25, RNA in situ)
- foxo1b: (Pharyngula:Prim-25, RNA in situ) PMID:28826496
- fmnl3: (Pharyngula:Prim-5, RNA in situ) PMID:23072729

Further genes annotated to more specific terms (14):
- itga5 (integrin subunit alpha 5)
- isl1a (ISL LIM homeobox 1a)
- tgfb2 (transforming growth factor, beta 2)
- apbb1ip (amyloid beta precursor protein binding family B member 1 interacting protein)
- wwox (WW domain containing oxidoreductase)
- megf6a (multiple EGF-like-domains 6a)
- vclb (vinculin b)
- cadm4 (cell adhesion molecule 4)
- fosl2 (FOS like 2, AP-1 transcription factor subunit)
- trpv4 (transient receptor potential cation channel, subfamily V, member 4)
- fgf8a (fibroblast growth factor 8a)
- slc6a6b (solute carrier family 6 member 6b)
- cited4b (Cbp/p300 interacting transactivator with ED-rich tail 4b)
- bmp10l (bone morphogenetic protein 10, like)

Identifier: ZFA:0000360
Parent terms: is a anatomical entity; is a cavitated compound organ; part of cardiovascular system; part of pericardial region
Child terms with annotated genes: presumptive bulbus arteriosus (9); presumptive atrium heart tube (12); presumptive cardiac ventricle heart tube (33); presumptive sinus venosus (5); presumptive atrioventricular canal (6)
